GO term: L-valine catabolic process
Species: Xenopus laevis
Database: Gene Ontology annotations
Description: The chemical reactions and pathways resulting in the breakdown of L-valine.
Identifier: GO:0006574
Synonyms: valine breakdown; valine catabolism; valine degradation
Parent terms: is a branched-chain amino acid catabolic process; is a proteinogenic amino acid catabolic process
Aspect: biological process
Evidence codes: IEA electronic annotation

Genes annotated directly (3):
- hibch.L (3-hydroxyisobutyryl-CoA hydrolase L homeolog): acts upstream of or within, IEA
- hibadh.L (3-hydroxyisobutyrate dehydrogenase L homeolog): acts upstream of or within, IEA
- hibadh.S (3-hydroxyisobutyrate dehydrogenase S homeolog): acts upstream of or within, IEA
